Organism: Caenorhabditis elegans
Source: WormBase anatomy annotations

Genes expressed here (5):
- nhr-2 (Nuclear hormone receptor family member nhr-2): uncertain, WBPaper00002779
- egl-18 (Putative transcription factor egl-18): WBPaper00004833
- elt-6 (Transcription factor elt-6): WBPaper00004833
- ten-1 (EGF-like domain-containing protein;Teneurin-1;Tox-GHH domain-containing protein): WBPaper00025239
- hcp-3 (Histone H3-like centromeric protein hcp-3): uncertain, WBPaper00005281

Genes expressed here: WBPaper00040986 (7):
- C25D7.10 (TPT domain-containing protein)
- ceh-41 (Homeobox domain-containing protein)
- ceh-43 (Homeobox domain-containing protein;Homeobox protein ceh-43)
- eor-1 (C2H2-type domain-containing protein;Zinc finger protein)
- nhr-25 (Nuclear hormone receptor family member nhr-25)
- rbm-26 (C3H1-type domain-containing protein;RRM domain-containing protein)
- zip-8 (bZIP transcription factor 8)

Structure: ABplapaapp
embryonic cell
Identifier: WBbt:0006175
Parent terms: is a embryonic cell
